Compounds and their targets, DGIdb
Organism: Homo sapiens

DNDI1417149: SMAD3 (DTC); FEN1 (DTC); POLI (DTC)
GNF-PF-2413: SMAD3 (DTC); GLP1R (DTC)
PIROCTONE: SMAD3 (DTC); GMNN (DTC)
GNF-PF-3257: SMAD3 (DTC); HSP90AA1 (DTC); GMNN (DTC)
DOLASTATIN 12: SMAD3 (DTC); IDH1 (DTC)
GNF-PF-5052: SMAD3 (DTC); MAPT (DTC); EHMT2 (DTC)
STROPHANTHIDIN ACETATE: SMAD3 (DTC); NFE2L2 (DTC)
TETRAZOLIUM RED: SMAD3 (DTC); NFE2L2 (DTC)
CINOBUFOTALIN: SMAD3 (DTC); NFE2L2 (DTC); IDH1 (DTC)
AMINOQUINOL: SMAD3 (DTC); POLI (DTC)
SJ000150791: SMAD3 (DTC); RAB9A (DTC); NPC1 (DTC)
SJ000260214: SMAD3 (DTC); TARDBP (DTC)
LYSINE: SMAD4 (CIViC); GPRC6A (agonist; GuideToPharmacology)
FOLFOX: SMAD7 (PharmGKB); TYMS (PharmGKB); CDX2 (PharmGKB)
MONGERSEN: SMAD7 (TTD)
A947: SMARCA2 (GuideToPharmacology); SMARCA4 (GuideToPharmacology)
SMD-3040: SMARCA2 (GuideToPharmacology); SMARCA4 (GuideToPharmacology)
GNE-064: SMARCA4 (inhibitor; GuideToPharmacology); SMARCA2 (inhibitor; GuideToPharmacology); PBRM1 (inhibitor; GuideToPharmacology)
Bisquaternary salt: SMG1 (TTD)
ApoC-III: SMG1 (TTD)
FORMONONETIN: SMN1 (DTC); HSD17B10 (DTC); SMN2 (DTC)
NSC-26699: SMN1 (DTC); HSD17B10 (DTC); SMN2 (DTC)
RETUSIN 7-METHYL ETHER: SMN1 (DTC); SMN2 (DTC)
2-(2-NITROBENZYLSULFANYL)BENZOXAZOLE: SMN1 (DTC); SMN2 (DTC)
7,2'-DIHYDROXYFLAVONE: SMN1 (DTC); SMN2 (DTC)
RG7800: SMN1 (TTD)
BRANAPLAM: SMN1 (TTD)
N-HISTIDYL-2-AMINONAPHTHALENE (BETANA): SMN2 (DTC); CYP3A4 (DTC); SMN1 (DTC)
4-BENZYLOXYANILINE: SMN2 (DTC); EHMT2 (DTC); SMN1 (DTC)
2-ETHYLANTHRAQUINONE: SMN2 (DTC); NFE2L2 (DTC); SMN1 (DTC)
2-PYRIDYLKETONE BENZOYL HYDRAZONE: SMN2 (DTC); RAB9A (DTC); SMN1 (DTC)
GNF-PF-1235: SMN2 (DTC); SMN1 (DTC)
2-(2'-METHOXYPHENYL)-1H-INDOLE: SMN2 (DTC); TARDBP (DTC); SMN1 (DTC)
NUSINERSEN: SMN2 (FDA, PharmGKB)
RISDIPLAM: SMN2 (PharmGKB); SMN1 (PharmGKB)
ONASEMNOGENE ABEPARVOVEC-XIOI: SMN2 (positive modulator; ChEMBL); SMN1 (positive modulator; ChEMBL)
PSI: SMO (CIViC)
Imidazo bicyclic iminium derivative 3: SMO (TTD)
PMID25726713-Compound-10: SMO (TTD)
PMID25726713-Compound-18: SMO (TTD)
